# dehydrodolichyl diphosphate synthase complex

Organism: Arabidopsis thaliana
Source: Gene Ontology annotations
Aspect: cellular component
Evidence codes: IEA electronic annotation

A protein complex which is capable of dehydrodolichyl diphosphate synthase activity.

Genes annotated directly (1):
- LEW1 (Undecaprenyl pyrophosphate synthetase family protein): part of, IEA

Identifier: GO:1904423
Parent terms: is a polyprenyl diphosphate synthase complex
